# cancer

Organism: Homo sapiens
Source: Alliance of Genome Resources disease annotations
Further genes annotated only to more specific terms: 2080
Evidence codes: IAGP association of genotype and phenotype; IEA electronic annotation

A disease of cellular proliferation that is malignant and primary, characterized by uncontrolled cellular proliferation, local cell invasion and metastasis.

Associated genes (418):
- ACAP1: implicated via orthology, IEA based on cnt-1 (Cel)
- ACAP2: implicated via orthology, IEA based on cnt-1 (Cel)
- ACAP3: implicated via orthology, IEA based on cnt-1 (Cel)
- ADAM17: implicated via orthology, IEA based on Tace (Dme)
- AFDN: implicated via orthology, IEA based on cno (Dme)
- AKT1: implicated via orthology, IEA based on akt-1 (Cel)
- AKT2: implicated via orthology, IEA based on akt-1 (Cel)
- AKT3: implicated via orthology, IEA based on akt-1 (Cel)
- ALDH7A1: implicated via orthology, IEA based on Aldh7A1 (Dme)
- ALK: implicated via orthology, IEA based on Alk (Dme)
- ARAF: implicated via orthology, IEA based on Raf (Dme)
- ARHGEF1: implicated via orthology, IEA based on RhoGEF2 (Dme)
- ARHGEF11 (Rho guanine nucleotide exchange factor 11): implicated via orthology, IEA based on RhoGEF2 (Dme)
- ARHGEF12: implicated via orthology, IEA based on RhoGEF2 (Dme)
- ARID1A: implicated via orthology, IEA based on let-526 (Cel)
- ARID1B: implicated via orthology, IEA based on let-526 (Cel)
- ARPC4: implicated via orthology, IEA based on ARC19 (Sce)
- ATG4A: implicated via orthology, IEA based on ATG4 (Sce)
- ATG4B: implicated via orthology, IEA based on ATG4 (Sce)
- ATG4C (autophagy related 4C cysteine peptidase): implicated via orthology, IEA based on ATG4 (Sce)
- ATG4D (autophagy related 4D cysteine peptidase): implicated via orthology, IEA based on ATG4 (Sce)
- ATM: implicated via orthology, IEA based on TEL1 (Sce)
- ATOH7: implicated via orthology, IEA based on ato (Dme)
- ATP6V1C1: implicated via orthology, IEA based on Vha44 (Dme)
- ATP6V1C2: implicated via orthology, IEA based on Vha44 (Dme)
- ATR: implicated via orthology, IEA based on mei-41 (Dme)
- AXIN1: implicated via orthology, IEA based on Axn (Dme)
- AXIN2: implicated via orthology, IEA based on Axn (Dme)
- BIRC2: implicated via orthology, IEA based on Diap1 (Dme)
- BIRC3: implicated via orthology, IEA based on Diap1 (Dme)
- BORCS8-MEF2B: implicated via orthology, IEA based on Mef2 (Dme)
- BRAF: implicated via orthology, IEA based on Raf (Dme)
- BRCA2: implicated via orthology, IEA based on Brca2 (Rno)
- BUB3: implicated via orthology, IEA based on Bub3 (Dme)
- CAB39: implicated via orthology, IEA based on HYM1 (Sce)
- CAB39L: implicated via orthology, IEA based on HYM1 (Sce)
- CALM1: implicated via orthology, IEA based on CMD1 (Sce)
- CALM2 (calmodulin 2): implicated via orthology, IEA based on CMD1 (Sce)
- CALM3: implicated via orthology, IEA based on CMD1 (Sce)
- CALML3: implicated via orthology, IEA based on CMD1 (Sce)
- CAND1: implicated via orthology, IEA based on cand-1 (Cel)
- CAND2: implicated via orthology, IEA based on cand-1 (Cel)
- CBX4: implicated via orthology, IEA based on Pc (Dme)
- CBX6: implicated via orthology, IEA based on Pc (Dme)
- CBX7 (chromobox 7): implicated via orthology, IEA based on Pc (Dme)
- CBX8: implicated via orthology, IEA based on Pc (Dme)
- CCNE1 (cyclin E1): implicated via orthology, IEA based on CycE (Dme)
- CCNE2: implicated via orthology, IEA based on CycE (Dme)
- CDC42: implicated via orthology, IEA based on Cdc42 (Dme)
- CDH10: implicated via orthology, IEA based on shg (Dme)
- CDH11: implicated via orthology, IEA based on shg (Dme)
- CDH12: implicated via orthology, IEA based on shg (Dme)
- CDH18: implicated via orthology, IEA based on shg (Dme)
- CDH19: implicated via orthology, IEA based on shg (Dme)
- CDH2: implicated via orthology, IEA based on shg (Dme)
- CDH20: implicated via orthology, IEA based on shg (Dme)
- CDH22: implicated via orthology, IEA based on shg (Dme)
- CDH5: implicated via orthology, IEA based on shg (Dme)
- CDH6: implicated via orthology, IEA based on shg (Dme)
- CDH7: implicated via orthology, IEA based on shg (Dme)
- CDH8: implicated via orthology, IEA based on shg (Dme)
- CDH9: implicated via orthology, IEA based on shg (Dme)
- CDIPT: implicated via orthology, IEA based on PIS1 (Sce)
- CDK1: implicated via orthology, IEA based on CDC28 (Sce)
- CDK2: implicated via orthology, IEA based on CDC28 (Sce)
- CDK3: implicated via orthology, IEA based on CDC28 (Sce)
- CDK4 (cyclin dependent kinase 4): implicated via orthology, IEA based on cdk-4 (Cel)
- CDK6 (cyclin dependent kinase 6): implicated via orthology, IEA based on cdk-4 (Cel)
- CDS1: implicated via orthology, IEA based on CDS1 (Sce)
- CDS2: implicated via orthology, IEA based on CDS1 (Sce)
- CENPA: implicated via orthology, IEA based on CSE4 (Sce)
- CENPE: implicated via orthology, IEA based on cmet (Dme)
- CHEK1 (checkpoint kinase 1): implicated via orthology, IEA based on grp (Dme)
- CHIC1: implicated via orthology, IEA based on tag-266 (Cel)
- CHIC2: implicated via orthology, IEA based on tag-266 (Cel)
- CMPK1: implicated via orthology, IEA based on URA6 (Sce)
- CNOT1: implicated via orthology, IEA based on Not1 (Dme)
- CNOT2: implicated via orthology, IEA based on Rga (Dme)
- CNOT3: implicated via orthology, IEA based on Not3 (Dme)
- CNOT6: implicated via orthology, IEA based on twin (Dme)
- CNOT6L: implicated via orthology, IEA based on twin (Dme)
- CNOT7: implicated via orthology, IEA based on Pop2 (Dme)
- CNOT8: implicated via orthology, IEA based on Pop2 (Dme)
- COASY: implicated via orthology, IEA based on CAB4 (Sce)
- CSF1R: implicated via orthology, IEA based on Pvr (Dme)
- CSK: implicated via orthology, IEA based on Csk (Dme)
- CSNK1A1: implicated via orthology, IEA based on HRR25 (Sce)
- CSNK1A1L: implicated via orthology, IEA based on HRR25 (Sce)
- CSNK1D: implicated via orthology, IEA based on HRR25 (Sce)
- CSNK1E: implicated via orthology, IEA based on HRR25 (Sce)
- CTNNB1: implicated via orthology, IEA based on arm (Dme)
- CUX1: implicated via orthology, IEA based on ct (Dme)
- CUX2: implicated via orthology, IEA based on ct (Dme)
- D2HGDH: implicated via orthology, IEA based on dhgd-1 (Cel)
- DDX17: implicated via orthology, IEA based on DBP2 (Sce)
- DDX5: implicated via orthology, IEA based on DBP2 (Sce)
- DEPDC5: implicated via orthology, IEA based on IML1 (Sce)
- DHDDS: implicated via orthology, IEA based on RER2 (Sce)
- DHFR: implicated via orthology, IEA based on DFR1 (Sce)
- DHFR2: implicated via orthology, IEA based on DFR1 (Sce)
- DLG1: implicated via orthology, IEA based on dlg1 (Dme)
- DLG2: implicated via orthology, IEA based on dlg1 (Dme)
- DLG3: implicated via orthology, IEA based on dlg1 (Dme)
- DLG4: implicated via orthology, IEA based on dlg1 (Dme)
- DLL1: implicated via orthology, IEA based on Delta (Dme)
- DLL4: implicated via orthology, IEA based on Delta (Dme)
- DNA2: implicated via orthology, IEA based on DNA2 (Sce)
- DST: implicated via orthology, IEA based on shot (Dme)
- DUT: implicated via orthology, IEA based on DUT1 (Sce)
- EAF1: implicated via orthology, IEA based on eaf-1 (Cel)
- EAF2 (ELL associated factor 2): implicated via orthology, IEA based on eaf-1 (Cel)
- EGFR: implicated via orthology, IEA based on Egfr (Dme)
- ELL: implicated via orthology, IEA based on ell-1 (Cel)
- ELL2 (elongation factor for RNA polymerase II 2): implicated via orthology, IEA based on ell-1 (Cel)
- EPAS1: implicated via orthology, IEA based on hif-1 (Cel)
- ERBB2: implicated via orthology, IEA based on Egfr (Dme)
- ERBB3: implicated via orthology, IEA based on Egfr (Dme)
- ERBB4: implicated via orthology, IEA based on Egfr (Dme)
- ERCC4: implicated via orthology, IEA based on RAD1 (Sce)
- ESRRA: implicated via orthology, IEA based on ERR (Dme)
- ESRRB: implicated via orthology, IEA based on ERR (Dme)
- ESRRG: implicated via orthology, IEA based on ERR (Dme)
- FECH: implicated via orthology, IEA based on HEM15 (Sce)
- FEN1: implicated via orthology, IEA based on RAD27 (Sce)
- FLAD1 (flavin adenine dinucleotide synthetase 1): implicated via orthology, IEA based on FAD1 (Sce)
- FLT1: implicated via orthology, IEA based on Pvr (Dme)
- FLT3: implicated via orthology, IEA based on Pvr (Dme)
- FLT4: implicated via orthology, IEA based on Pvr (Dme)
- FRMD1: implicated via orthology, IEA based on ex (Dme)
- FRMD6: implicated via orthology, IEA based on ex (Dme)
- FXN: implicated via orthology, IEA based on YFH1 (Sce)
- GDI1: implicated via orthology, IEA based on GDI1 (Sce)
- GDI2: implicated via orthology, IEA based on GDI1 (Sce)
- GET3 (guided entry of tail-anchored proteins factor 3, ATPase): implicated via orthology, IEA based on asna-1 (Cel)
- GLI1: implicated via orthology, IEA based on ci (Dme)
- GLI2: implicated via orthology, IEA based on Gli2 (Mmu), ci (Dme)
- GLI3: implicated via orthology, IEA based on ci (Dme)
- GNPNAT1: implicated via orthology, IEA based on GNA1 (Sce)
- GPM6A: implicated via orthology, IEA based on M6 (Dme)
- GPM6B: implicated via orthology, IEA based on M6 (Dme)
- GPSM1: implicated via orthology, IEA based on pins (Dme)
- GPSM2: implicated via orthology, IEA based on pins (Dme)
- GRTP1: implicated via orthology, IEA based on MSB3 (Sce)
- GSTT1: implicated, IAGP PMID:12552971
- GUK1: implicated via orthology, IEA based on GUK1 (Sce)
- HACD1: implicated via orthology, IEA based on PHS1 (Sce)
- HACD2: implicated via orthology, IEA based on PHS1 (Sce)
- HIF1A: implicated via orthology, IEA based on hif-1 (Cel)
- HIF3A (hypoxia inducible factor 3 subunit alpha): implicated via orthology, IEA based on hif-1 (Cel)
- HIPK1: implicated via orthology, IEA based on Hipk (Dme)
- HIPK2: implicated via orthology, IEA based on Hipk (Dme)
- HIPK3: implicated via orthology, IEA based on Hipk (Dme)
- HMBS: implicated via orthology, IEA based on HEM3 (Sce)
- HRAS: implicated via orthology, IEA based on Ras85D (Dme), let-60 (Cel)
- HSD17B12: implicated via orthology, IEA based on IFA38 (Sce)
- HSD17B3 (hydroxysteroid 17-beta dehydrogenase 3): implicated via orthology, IEA based on IFA38 (Sce)
- HSDL1: implicated via orthology, IEA based on IFA38 (Sce)
- HSP90AA1: implicated via orthology, IEA based on HSC82 (Sce)
- HSP90AA2P: implicated via orthology, IEA based on HSC82 (Sce)
- HSP90AA4P: implicated via orthology, IEA based on HSC82 (Sce)
- HSP90AA5P: implicated via orthology, IEA based on HSC82 (Sce)
- HSP90AB1: implicated via orthology, IEA based on HSC82 (Sce)
- HSP90AB3P: implicated via orthology, IEA based on HSC82 (Sce)
- HSP90AB4P: implicated via orthology, IEA based on HSC82 (Sce)
- IDH1: implicated via orthology, IEA based on Idh (Dme)
- IDI1: implicated via orthology, IEA based on IDI1 (Sce)
- IDI2: implicated via orthology, IEA based on IDI1 (Sce)
- IGF1R: implicated via orthology, IEA based on InR (Dme)
- ING1: implicated via orthology, IEA based on ing-3 (Cel)
- ING2: implicated via orthology, IEA based on ing-3 (Cel)
- ING3: implicated via orthology, IEA based on ing-3 (Cel)
- ING4: implicated via orthology, IEA based on ing-3 (Cel)
- ING5: implicated via orthology, IEA based on ing-3 (Cel)
- INSR: implicated via orthology, IEA based on InR (Dme)
- INSRR: implicated via orthology, IEA based on InR (Dme)
- IPO5: implicated via orthology, IEA based on PSE1 (Sce)
- ITGA3: implicated via orthology, IEA based on ina-1 (Cel)
- ITGA6: implicated via orthology, IEA based on ina-1 (Cel)
- ITGA7: implicated via orthology, IEA based on ina-1 (Cel)
- ITGB1: implicated via orthology, IEA based on pat-3 (Cel)
- ITGB2: implicated via orthology, IEA based on pat-3 (Cel)
- ITGB3: implicated via orthology, IEA based on pat-3 (Cel)
- ITGB5: implicated via orthology, IEA based on pat-3 (Cel)
- ITGB6: implicated via orthology, IEA based on pat-3 (Cel)
- ITGB7: implicated via orthology, IEA based on pat-3 (Cel)
- JAK1: implicated via orthology, IEA based on hop (Dme)
- JAK2: implicated via orthology, IEA based on hop (Dme)
- JAK3: implicated via orthology, IEA based on hop (Dme)
- JUP: implicated via orthology, IEA based on arm (Dme)
- KANK1: implicated via orthology, IEA based on vab-19 (Cel)
- KANK2: implicated via orthology, IEA based on vab-19 (Cel)
- KANK3: implicated via orthology, IEA based on vab-19 (Cel)
- KANK4: implicated via orthology, IEA based on vab-19 (Cel)
- KAT5: implicated via orthology, IEA based on ESA1 (Sce)
- KDR: implicated via orthology, IEA based on Pvr (Dme)
- KIT: implicated via orthology, IEA based on Pvr (Dme)
- KNTC1: implicated via orthology, IEA based on rod (Dme)
- KRAS: implicated via orthology, IEA based on Ras85D (Dme), let-60 (Cel)
- LATS1: implicated via orthology, IEA based on wts (Dme)
- LATS2: implicated via orthology, IEA based on wts (Dme)
- LCK: implicated via orthology, IEA based on Src64B (Dme)
- LIG1: implicated via orthology, IEA based on CDC9 (Sce)
- LLGL1: implicated via orthology, IEA based on l(2)gl (Dme)
- LLGL2: implicated via orthology, IEA based on l(2)gl (Dme)
- LRRK2: implicated, IAGP PMID:20818610
- LSM4: implicated via orthology, IEA based on LSM4 (Sce)
- LTK: implicated via orthology, IEA based on Alk (Dme)
- MACF1: implicated via orthology, IEA based on shot (Dme)
- MAD2L1: implicated via orthology, IEA based on mad2 (Dme)
- MAP2K1: implicated via orthology, IEA based on Dsor1 (Dme)
- MAP2K2: implicated via orthology, IEA based on Dsor1 (Dme)
- MAP2K7: implicated via orthology, IEA based on hep (Dme)
- MAPK1: implicated via orthology, IEA based on mpk-1 (Cel), rl (Dme)
- MAPK10: implicated via orthology, IEA based on bsk (Dme)
- MAPK3: implicated via orthology, IEA based on mpk-1 (Cel), rl (Dme)
- MAPK8: implicated via orthology, IEA based on bsk (Dme)
- MAPK9: implicated via orthology, IEA based on bsk (Dme)
- MATK: implicated via orthology, IEA based on Csk (Dme)
- MEF2A (myocyte enhancer factor 2A): implicated via orthology, IEA based on Mef2 (Dme)
- MEF2B: implicated via orthology, IEA based on Mef2 (Dme)
- MEF2C: implicated via orthology, IEA based on Mef2 (Dme)
- MEF2D: implicated via orthology, IEA based on Mef2 (Dme)
- MEIS3P2: implicated via orthology, IEA based on CUP9 (Sce)
- METTL13: implicated via orthology, IEA based on metl-13 (Cel)
- MSH2: implicated via orthology, IEA based on MSH2 (Sce)
- MSH3: implicated via orthology, IEA based on MSH3 (Sce)
- MSH6: implicated via orthology, IEA based on MSH6 (Sce)
- MTOR: implicated via orthology, IEA based on TOR1 (Sce)
- MVK (mevalonate kinase): implicated via orthology, IEA based on ERG12 (Sce)
- MYC: implicated via orthology, IEA based on Myc (Dme)
- MYL12A: implicated via orthology, IEA based on sqh (Dme)
- MYL12B (myosin light chain 12B): implicated via orthology, IEA based on sqh (Dme)
- MYL9: implicated via orthology, IEA based on sqh (Dme)
- NDC80 (NDC80 kinetochore complex component): implicated via orthology, IEA based on NDC80 (Sce)
- NEK2: implicated via orthology, IEA based on Nek2 (Dme)
- NF2: implicated via orthology, IEA based on Mer (Dme)
- NFYA: implicated via orthology, IEA based on nfya-1 (Cel)
- NIPBL: implicated via orthology, IEA based on SCC2 (Sce)
- NKX2-2: implicated via orthology, IEA based on ceh-22 (Cel)
- NKX2-8: implicated via orthology, IEA based on ceh-22 (Cel)
- NOP2: implicated via orthology, IEA based on NOP2 (Sce)
- NOTCH1 (notch receptor 1): implicated via orthology, IEA based on N (Dme), glp-1 (Cel)
- NOTCH2: implicated via orthology, IEA based on N (Dme), glp-1 (Cel)
- NOTCH2NLB: implicated via orthology, IEA based on N (Dme)
- NOTCH2NLR: implicated via orthology, IEA based on N (Dme)
- NOTCH3: implicated via orthology, IEA based on N (Dme)
- NPRL2: implicated via orthology, IEA based on NPR2 (Sce)
- NPRL3: implicated via orthology, IEA based on NPR3 (Sce)
- NRAS: implicated via orthology, IEA based on Ras85D (Dme), let-60 (Cel)
- NSDHL: implicated via orthology, IEA based on ERG26 (Sce)
- PALS1: implicated via orthology, IEA based on sdt (Dme)
- PARD3: implicated via orthology, IEA based on baz (Dme)
- PARD3B: implicated via orthology, IEA based on baz (Dme)
- PARVA: implicated via orthology, IEA based on parvin (Dme)
- PARVB (parvin beta): implicated via orthology, IEA based on parvin (Dme)
- PAXIP1: implicated via orthology, IEA based on Ptip (Dme)
- PCDH1: implicated via orthology, IEA based on shg (Dme)
- PCDH11X: implicated via orthology, IEA based on shg (Dme)
- PCDH20 (protocadherin 20): implicated via orthology, IEA based on shg (Dme)
- PCDH7: implicated via orthology, IEA based on shg (Dme)
- PCDH9: implicated via orthology, IEA based on shg (Dme)
- PDGFRA: implicated via orthology, IEA based on Pvr (Dme)
- PDGFRB: implicated via orthology, IEA based on Pvr (Dme)
- PGK1: implicated via orthology, IEA based on PGK1 (Sce)
- PGK2: implicated via orthology, IEA based on PGK1 (Sce)
- PGM3: implicated via orthology, IEA based on PCM1 (Sce)
- PHC1: implicated via orthology, IEA based on ph-d (Dme), ph-p (Dme)
- PHC2: implicated via orthology, IEA based on ph-p (Dme)
- PHC3: implicated via orthology, IEA based on ph-d (Dme), ph-p (Dme)
- PIF1: implicated via orthology, IEA based on PIF1 (Sce)
- PIGZ: implicated via orthology, IEA based on SMP3 (Sce)
- PIK3CB: implicated via orthology, IEA based on Pi3K92E (Dme)
- PIK3CD: implicated via orthology, IEA based on Pi3K92E (Dme)
- PINX1 (PIN2 (TERF1) interacting telomerase inhibitor 1): implicated via orthology, IEA based on PXR1 (Sce)
- PIP4K2A: implicated via orthology, IEA based on MSS4 (Sce)
- PIP4K2B: implicated via orthology, IEA based on MSS4 (Sce)
- PIP5K1A: implicated via orthology, IEA based on MSS4 (Sce)
- PIP5K1B (phosphatidylinositol-4-phosphate 5-kinase type 1 beta): implicated via orthology, IEA based on MSS4 (Sce)
- PIP5K1C: implicated via orthology, IEA based on MSS4 (Sce)
- PIPSL: implicated via orthology, IEA based on MSS4 (Sce)
- PLP1: implicated via orthology, IEA based on M6 (Dme)
- POLD2: implicated via orthology, IEA based on POL31 (Sce)
- POLE: implicated via orthology, IEA based on POL2 (Sce)
- POLR2G: implicated via orthology, IEA based on RPB7 (Sce)
- PPCS: implicated via orthology, IEA based on CAB2 (Sce)
- PPP1CA: implicated via orthology, IEA based on GLC7 (Sce)
- PPP1CB: implicated via orthology, IEA based on GLC7 (Sce)
- PPP1CC: implicated via orthology, IEA based on GLC7 (Sce)
- PPP2R5A: implicated via orthology, IEA based on pptr-1 (Cel)
- PPP2R5B: implicated via orthology, IEA based on pptr-1 (Cel)
- PPP2R5E (protein phosphatase 2 regulatory subunit B'epsilon): implicated via orthology, IEA based on pptr-1 (Cel)
- PPP6C: implicated via orthology, IEA based on PpV (Dme)
- PPP6R1: implicated via orthology, IEA based on fmt (Dme)
- PPP6R2: implicated via orthology, IEA based on fmt (Dme)
- PPP6R3: implicated via orthology, IEA based on fmt (Dme)
- PRKCI: implicated via orthology, IEA based on aPKC (Dme)
- PRKCZ: implicated via orthology, IEA based on aPKC (Dme)
- PROX1: implicated via orthology, IEA based on pros (Dme)
- PROX2: implicated via orthology, IEA based on pros (Dme)
- PSMA1: implicated via orthology, IEA based on PRE5 (Sce)
- PSMB3: implicated via orthology, IEA based on PUP3 (Sce)
- PSMC2: implicated via orthology, IEA based on RPT1 (Sce)
- PSMC5: implicated via orthology, IEA based on RPT6 (Sce)
- PSMD12: implicated via orthology, IEA based on RPN5 (Sce)
- PTEN: implicated via orthology, IEA based on Pten (Dme), daf-18 (Cel)
- PTPN1 (protein tyrosine phosphatase non-receptor type 1): implicated via orthology, IEA based on Ptp61F (Dme)
- PTPN2: implicated via orthology, IEA based on Ptp61F (Dme)
- QKI: implicated via orthology, IEA based on gld-1 (Cel)
- RAB17: implicated via orthology, IEA based on Rab5 (Dme)
- RAB5A: implicated via orthology, IEA based on Rab5 (Dme)
- RAB5B: implicated via orthology, IEA based on Rab5 (Dme)
- RAB5C: implicated via orthology, IEA based on Rab5 (Dme)
- RABGEF1: implicated via orthology, IEA based on Rabex-5 (Dme)
- RAD54L: implicated via orthology, IEA based on okr (Dme)
- RAF1: implicated via orthology, IEA based on Raf (Dme)
- RANBP6: implicated via orthology, IEA based on PSE1 (Sce)
- RB1: implicated via orthology, IEA based on rb1 (Dre)
- RBBP6: implicated via orthology, IEA based on MPE1 (Sce)
- RBL1: implicated via orthology, IEA based on Rbf (Dme)
- RBL2: implicated via orthology, IEA based on Rbf (Dme)
- RBX1: implicated via orthology, IEA based on HRT1 (Sce)
- RET: implicated via orthology, IEA based on Ret (Dme)
- RFK: implicated via orthology, IEA based on FMN1 (Sce)
- RFT1: implicated via orthology, IEA based on RFT1 (Sce)
- RHOBTB1: implicated via orthology, IEA based on RhoBTB (Dme)
- RHOBTB2: implicated via orthology, IEA based on RhoBTB (Dme)
- RING1: implicated via orthology, IEA based on Sce (Dme)
- RNF2: implicated via orthology, IEA based on Sce (Dme)
- ROCK1: implicated via orthology, IEA based on Rok (Dme)
- ROCK2: implicated via orthology, IEA based on Rok (Dme)
- RPL27A: implicated via orthology, IEA based on RpL27A (Dme)
- RPL30: implicated via orthology, IEA based on RPL30 (Sce)
- SAV1: implicated via orthology, IEA based on sav (Dme)
- SCRIB: implicated via orthology, IEA based on scrib (Dme)
- SEC61G: implicated via orthology, IEA based on SSS1 (Sce)
- SEPTIN7 (septin 7): implicated via orthology, IEA based on pnut (Dme)
- SETD2 (SET domain containing 2, histone lysine methyltransferase): implicated via orthology, IEA based on Set2 (Dme)
- SHMT1 (serine hydroxymethyltransferase 1): implicated via orthology, IEA based on Shmt (Dme)
- SHMT2: implicated via orthology, IEA based on Shmt (Dme)
- SIN3A: implicated via orthology, IEA based on Sin3A (Dme)
- SIN3B: implicated via orthology, IEA based on Sin3A (Dme)
- SLC67A1 (solute carrier family 67 member 1): implicated via orthology, IEA based on C53B4.3 (Cel)
- SMARCA2: implicated via orthology, IEA based on swsn-4 (Cel)
- SMARCA4: implicated via orthology, IEA based on SNF2 (Sce), swsn-4 (Cel)
- SMARCC1: implicated via orthology, IEA based on swsn-1 (Cel)
- SMARCC2: implicated via orthology, IEA based on swsn-1 (Cel)
- SNF8: implicated via orthology, IEA based on lsn (Dme)
- SNU13: implicated via orthology, IEA based on SNU13 (Sce)
- SOD2: implicated via orthology, IEA based on SOD2 (Sce)
- SPOP: implicated via orthology, IEA based on rdx (Dme)
- SPOPL: implicated via orthology, IEA based on rdx (Dme)
- SQLE: implicated via orthology, IEA based on ERG1 (Sce)
- SSRP1: implicated via orthology, IEA based on POB3 (Sce)
- STAT2: implicated via orthology, IEA based on Stat92E (Dme)
- STAT5A: implicated via orthology, IEA based on Stat92E (Dme)
- STAT5B: implicated via orthology, IEA based on Stat92E (Dme)
- STAT6: implicated via orthology, IEA based on Stat92E (Dme)
- STK11: implicated via orthology, IEA based on Lkb1 (Dme)
- STK3: implicated via orthology, IEA based on hpo (Dme)
- STK4 (serine/threonine kinase 4): implicated via orthology, IEA based on hpo (Dme)
- STX12: implicated via orthology, IEA based on Syx7 (Dme)
- STX7: implicated via orthology, IEA based on Syx7 (Dme)
- SUMO1: implicated via orthology, IEA based on SMT3 (Sce)
- SUMO1P1: implicated via orthology, IEA based on SMT3 (Sce)
- SUMO2: implicated via orthology, IEA based on SMT3 (Sce)
- SUMO3: implicated via orthology, IEA based on SMT3 (Sce)
- TAOK1: implicated via orthology, IEA based on Tao (Dme)
- TAOK2: implicated via orthology, IEA based on Tao (Dme)
- TAOK3: implicated via orthology, IEA based on Tao (Dme)
- TBX2: implicated via orthology, IEA based on bi (Dme)
- TBX3 (T-box transcription factor 3): implicated via orthology, IEA based on bi (Dme)
- TERT: implicated via orthology, IEA based on trt-1 (Cel)
- TGIF2: implicated via orthology, IEA based on CUP9 (Sce)
- TGIF2LX: implicated via orthology, IEA based on CUP9 (Sce)
- THG1L: implicated via orthology, IEA based on THG1 (Sce)
- TIA1: implicated via orthology, IEA based on Rox8 (Dme)
- TIAL1: implicated via orthology, IEA based on Rox8 (Dme)
- TIMM50 (translocase of inner mitochondrial membrane 50): implicated via orthology, IEA based on ttm2 (Dme)
- TMEM161A: implicated via orthology, IEA based on emei (Dme)
- TMEM161B: implicated via orthology, IEA based on emei (Dme)
- TOMM20: implicated via orthology, IEA based on tomboy20 (Dme)
- TOMM20L: implicated via orthology, IEA based on tomboy20 (Dme)
- TOP1: implicated via orthology, IEA based on TOP1 (Sce)
- TOP1MT: implicated via orthology, IEA based on TOP1 (Sce)
- TOP2A: implicated via orthology, IEA based on TOP2 (Sce)
- TOP2B: implicated via orthology, IEA based on TOP2 (Sce)
- TP53: implicated via orthology, IEA based on p53 (Dme), tp53 (Dre)
- TP63: implicated via orthology, IEA based on p53 (Dme)
- TP73: implicated via orthology, IEA based on p53 (Dme)
- TPI1: implicated via orthology, IEA based on TPI1 (Sce)
- TPK1: implicated via orthology, IEA based on THI80 (Sce)
- TPTE2: implicated via orthology, IEA based on daf-18 (Cel)
- TPTEP2-CSNK1E: implicated via orthology, IEA based on HRR25 (Sce)
- TRAPPC1: implicated via orthology, IEA based on BET5 (Sce)
- TRIP12: implicated via orthology, IEA based on UFD4 (Sce)
- TSG101 (tumor susceptibility 101): implicated via orthology, IEA based on TSG101 (Dme)
- TSPAN14: implicated via orthology, IEA based on tsp-12 (Cel)
- TSPAN17: implicated via orthology, IEA based on tsp-12 (Cel)
- TSPAN5: implicated via orthology, IEA based on tsp-12 (Cel)
- TTI1: implicated via orthology, IEA based on TTI1 (Sce)
- TTK: implicated via orthology, IEA based on Mps1 (Dme)
- TXNL4A: implicated via orthology, IEA based on DIB1 (Sce)
- TYK2: implicated via orthology, IEA based on hop (Dme)
- TYMS: implicated via orthology, IEA based on Ts (Dme)
- UBE2I: implicated via orthology, IEA based on UBC9 (Sce)
- UGP2: implicated via orthology, IEA based on UGP1 (Sce)
- VBP1 (VHL binding protein 1): implicated via orthology, IEA based on PAC10 (Sce)
- VPS16: implicated via orthology, IEA based on Vps16A (Dme)
- VPS18: implicated via orthology, IEA based on dor (Dme)
- VPS25 (vacuolar protein sorting 25 homolog): implicated via orthology, IEA based on Vps25 (Dme)
- VPS33A: implicated via orthology, IEA based on car (Dme)
- VPS36: implicated via orthology, IEA based on Vps36 (Dme)
- WDR18: implicated via orthology, IEA based on pro-1 (Cel)
- WWOX: implicated via orthology, IEA based on Wwox (Dme)
- WWTR1: implicated via orthology, IEA based on yki (Dme)
- XIAP: implicated via orthology, IEA based on Diap1 (Dme)
- YAP1: implicated via orthology, IEA based on yki (Dme)
- YARS1: implicated via orthology, IEA based on TYS1 (Sce)

Identifier: DOID:162
Synonyms: cancers; malignant neoplasm; malignant tumor; primary cancer
Parent terms: is a disease of cellular proliferation
Child terms with annotated genes: organ system cancer (2222); cell type cancer (1623)
